# nicotianamine biosynthetic process

Organism: Pseudomonas aeruginosa PAO1
Source: Gene Ontology annotations
Aspect: biological process
Evidence codes: IEA electronic annotation

The chemical reactions and pathways resulting in the formation of nicotianamine.

Genes annotated directly (1):
- PA4836 (hypothetical protein): involved in, IEA

Identifier: GO:0030418
Synonyms: nicotianamine anabolism; nicotianamine biosynthesis; nicotianamine formation; nicotianamine synthesis
Parent terms: is a amino acid biosynthetic process; is a biogenic amine biosynthetic process; is a tricarboxylic acid biosynthetic process
